Gene set: CAPN6
Species: Homo sapiens
Database: Enrichr library BioPlex 2017
Set type: proteins that physically interact with the named protein or belong to its complex
Resource: http://bioplex.hms.harvard.edu/

Genes (12):
- SYNE2 (spectrin repeat containing nuclear envelope protein 2)
- GLDC (glycine decarboxylase)
- SUN1 (Sad1 and UNC84 domain containing 1)
- UBA6 (ubiquitin like modifier activating enzyme 6)
- FLNA (filamin A)
- HECTD1 (HECT domain E3 ubiquitin protein ligase 1)
- LRFN4 (leucine rich repeat and fibronectin type III domain containing 4)
- BAZ1A (bromodomain adjacent to zinc finger domain 1A)
- RFLNB (refilin B)
- CEP162 (centrosomal protein 162)
- BICD2 (BICD cargo adaptor 2)
- CHRAC1 (chromatin accessibility complex subunit 1)
